Disease: multiple epiphyseal dysplasia 7
Species: Mus musculus
Database: Alliance of Genome Resources disease annotations
Description: A multiple epiphyseal dysplasia that has material basis in homozygous mutation in the CANT1 gene on chromosome 17q25.
Identifier: DOID:0070302
Synonyms: EDM7
Parent terms: is a autosomal recessive disease; is a multiple epiphyseal dysplasia
Evidence codes: IEA electronic annotation

Associated genes (1):
- Cant1 (calcium activated nucleotidase 1): implicated via orthology, IEA based on CANT1 (Hsa)
